# negative regulation of CD4-positive alpha-beta T cell activation

Organism: Homo sapiens
Source: miEAA, miRPathDB GO Biological process mature

microRNAs (5):
hsa-miR-497-5p, hsa-miR-153-3p, hsa-miR-21-5p, hsa-miR-1179, hsa-miR-4467
